# DEGCAGS Syndrome

Organism: Homo sapiens
Source: Rat Genome Database disease ontology annotations
Evidence codes: IAGP association of genotype and phenotype

This disease is an autosomal recessive, syndromic, neurodevelopmental disorder characterized by global developmental delay, coarse and dysmorphic facial features, and poor growth and feeding apparent from infancy.

Genes annotated directly (1):
- ZNF699 (zinc finger protein 699): IAGP from ClinVar; IAGP from OMIM; IAGP from ClinVar PMID:25741868

Identifier: DOID:9005153
Synonyms: DEGCAGS; developmental delay with gastrointestinal, cardiovascular, genitourinary, and skeletal abnormalities
Parent terms: is a autosomal recessive disease; is a Neurodevelopmental Disorders
